# bombesin receptor signaling pathway

Organism: Homo sapiens
Source: Gene Ontology annotations
Aspect: biological process
Evidence codes: IEA electronic annotation

A G protein-coupled receptor signaling pathway initiated by a bombesin binding to its receptor, and ending with the regulation of a downstream cellular process, e.g. transcription.

Genes annotated directly (2):
- BRS3 (bombesin receptor subtype 3): involved in, IEA
- NMBR (neuromedin B receptor): involved in, IEA

Identifier: GO:0031989
Synonyms: bombesin receptor signalling pathway
Parent terms: is a G protein-coupled receptor signaling pathway
